# Portal hypertension

Organism: Homo sapiens
Source: Enrichr library Rare Diseases AutoRIF ARCHS4 Predictions
Set type: genes associated with a disease
Resource: https://amp.pharm.mssm.edu/geneshot/

Genes (200):
TMEM127 LASP1 PLEKHO2 VASP TPP1 FOSL2 DRAM1 STX11 NFKB1 KHNYN C1QC STAB1 CD14 CYBA ICAM1 LILRB2 GPR84 RAPGEF1 ZYX ZC3H12A TNFRSF1B GRAMD1A PILRA GRN EHD4
SLC15A3 ELL H6PD BCL3 MOGS SBNO2 HEXB RNF19B IL13RA1 WDR1 FLVCR2 TNS3 NFKB2 ISY1-RAB43 TYROBP LAP3 TYMP PLAUR RAB5C ARHGEF10L CTSL METRNL TCIRG1 CAPZB RHOG
TLR2 TRIM25 SQOR NINJ1 TNFRSF1A NPL GAA C3AR1 TMBIM1 CTSD PARP10 SPI1 NECTIN2 TSPAN4 PPP1R18 SIGLEC9 IFI30 TGFB1 PSAP ADORA2A PXDC1 ANXA11 KCNQ1 CREG1 PIK3R5
OSGIN1 TOM1 LRP10 SECTM1 ZDHHC5 PLEKHM2 GRINA SPSB1 LGALS9 PRKCD PTPN1 CFB ELF4 CCR5 ARHGEF2 RIPK1 CHPF2 EHBP1L1 NUCB1 TFE3 APOC1 PPARD UNC93B1 IFNGR2 STAT6
AP5Z1 EMILIN2 MGAT1 LILRB4 SPHK1 TNFRSF14 IGF2R HLA-A TLN1 TEP1 SELENOP TRIP10 CHMP4B CYP27A1 CXCL16 PLXND1 TICAM1 NAGLU MAPKAPK2 DHX58 CD4 TGFBR2 RELB AMPD3 DNM2
CTSH TGOLN2 TNFAIP2 LGMN IL10RA FLII SDF4 MYO9B SOCS3 CSF1R MMP19 WDR81 STXBP2 PACSIN2 LAMP1 PNPLA6 CCR1 C2 DPP7 FURIN SRC MAP2K3 C1QA SIRPA SIGLEC1
AP5B1 TPCN1 RAB20 CAPG VSIG4 MAN2B1 CTSB OSCAR MOB3C PIM3 CTDSP1 STK40 MVP PFKFB3 SLC38A10 MYH9 GAK ANPEP GNS RAB35 CD68 CEBPB ARAP1 FCGRT ARHGAP31
APH1A CLCN7 RXRA CD163 TNIP1 OGFR ABCD1 EFHD2 ZNF710 CTSZ ENG GNAI2 EHD1 SLCO2B1 TBC1D2B FTL HCK ACP2 CMKLR1 ACSL1 MAP3K11 CTSA IER3 ARHGEF11 RAB7B
